GO term: zinc ion binding
Species: Candida parapsilosis CDC317
Database: Gene Ontology annotations
Description: Binding to a zinc ion (Zn).
Identifier: GO:0008270
Synonyms: zinc binding; Zn binding
Parent terms: is a transition metal ion binding
Aspect: molecular function
Evidence codes: IEA electronic annotation

Genes annotated directly: enables, IEA (172):
CPAR2_102680, LYS143, CPAR2_406490, ZCF17, CPAR2_107840, PEX12, CPAR2_802340, CPAR2_205220, TAC1, CPAR2_802190, CPAR2_300520, CPAR2_205880, CPAR2_406550, CPAR2_700600, ASH1, CPAR2_401480, FBA1, LYS144, FDH3, CapafMp06.1, SUT1, CPAR2_704370, CPAR2_405260, CPAR2_800560, SUC1,
ZCF27, RPC11, CPAR2_400830, CPAR2_213440, FPG1, CPAR2_211540, CPAR2_602060, LYS14, LAP41, CPAR2_302900, UBR1, NAM7, MET6, CPAR2_206360, SEC24, ZCF16, ZCF3, CKS1, CPAR2_210620, CPAR2_402670, HRT1, DAL81, CPAR2_202070, CPAR2_206370, ZCF23,
GZF3, CPAR2_501880, ASG1, CPAR2_501780, GLN3, ECM14, CPAR2_300350, CPAR2_700900, CPAR2_202590, CPAR2_601950, GAL4, ARG81, ZCF35, LEU3, LAP4, SEC23, CPAR2_213130, TEA1, FCA1, UPC2, DBF4, CPAR2_214110, CPAR2_303430, CPAR2_805310, PUT3,
CPAR2_700480, UGA3, CPAR2_804580, CPAR2_302050, FCR1, ZCF13, CPAR2_805870, UME7, NCE103, APE2, PEX2, MRR1, CAT8, ZCF29, ZCF38, CPAR2_101310, CPAR2_501570, GAL7, AFG3, CPAR2_807440, LKH1, MRR2, CPAR2_502870, ARO80, CPAR2_601840,
CPAR2_211960, CPAR2_102000, XYL2, CPAR2_407470, CPAR2_405270, ZCF31, CPAR2_702200, CPAR2_803940, ZPR1, CPAR2_404980, CPAR2_214120, ADA2, PMI1, CWT1, CPAR2_400580, CPAR2_501290, IFE1, CPAR2_802060, ARG83, HAL9, ZCF20, CPAR2_210590, ZCF19, ZCF21, CTF1,
UME6, ZCF11, RPA12, SADH, SFU1, CPAR2_107250, BRG1, CPAR2_105810, CPAR2_802280, CPAR2_200180, POL2, AHR1, APN1, ZCF9, WOR2, GAT1, CTA7, CPAR2_401970, STB5, ZCF8, CPAR2_804830, GLO1, CPAR2_402760, ECM22, CPAR2_106770,
FGR27, CPAR2_502530, CPAR2_109240, MMS21, CPAR2_210670, ADH1, SIZ1, ZNC1, ADH2, RGT1, ZCF30, WAR1, GIS2, CPAR2_801370, ADAEC, CPAR2_106430, CPAR2_503620, SEF1, CPAR2_805700, CapafMp06.2, SEF2, ZCF10
